Organism: Homo sapiens
Source: ChEA3 tissue library, retina
Content: genes co-expressed with the factor in samples of this tissue

Co-expressed genes (300):
DAD1, ACY1, HIGD2A, GPR143, RTKN, MMS19, KATNA1, MPDU1, B4GALT3, ALG3, ST3GAL4, MRPS18A, SYTL3, PI4K2A, LRRC20, TMEM120A, DCPS, CYB561D2, SLC5A6, TMEM60, PRMT6, CSTB, RAB38, SSNA1, SERF2,
DHRSX, CD79B, SPG21, GSTP1, FIS1, IFTAP, ACOX2, NDUFB4, BAIAP2, ATRAID, TMEM205, ABHD4, MGST2, TREX1, PSKH1, VPS18, GSTK1, ATP13A1, NDUFA8, COMMD6, ABHD14B, TMEM256, SOSTDC1, GNG5, SF3B5,
TMEM109, RGS14, SLC19A1, TMEM147, SLC45A2, TMEM179B, SLC4A2, MUL1, ARAF, JAGN1, CD276, SPNS3, RPL29, TMEM125, APH1A, TPRN, DMAC1, AKR7A2, OSTC, INPP5K, BTC, ATOX1, NHERF1, SERPINF2, DHCR7,
SCAMP3, NSMCE1, SLC61A1, OCA2, UNC13D, POPDC3, ECHDC3, TNFRSF14, TRIM47, TYR, TIMM8B, ADRA2C, CUTA, HACL2, EEFSEC, ZNF511-PRAP1, LDHAL6EP, COX7C, SLC24A5, ALDH3B1, AC090505.5, SHISA5, YIF1A, TMEM139, ATP5MC3,
ATP5PB, DPM2, TBC1D13, RP11-326A19.5, NUDT14, TMEM35B, TCEA1P3, CLTRN, SEMA4A, AGTRAP, SFRP5, TMT1B, CTNNAL1, SNX17, SMIM19, RPL36AP29, MFRP, HS1BP3, CNPY2, CABCOCO1, ZSWIM5P2, AGA, PIK3R2, CNIH1, SSR2,
ATP5MG, TMEM150A, PRSS33, CERS1, CCDC74A, GSX2, TMEM51, TMEM98, GNPDA1, CYP27A1, CYB5R2, GLMP, TMEM255A, AC093787.1, PGLS, PAK4, SFXN4, OR51E2, KLK11, SEC61B, BET1L, DNAJC4, CBX3P7, IL17RE, UPK3A,
RILP, STYXL1, TRAPPC3, KLHDC8B, POLL, HORMAD2, CDKN1C, PTH, TMEM141, PTDSS2, BAIAP2L2, SOX10, TM7SF2, TMEM151A, ERF, ALDH9A1, LIPE, STT3B, IDH2, KCNQ4, TOM1, SMIM1, SPATA20, SAMM50, NAGLU,
PTRHD1, TTLL4, NAXE, EPB41L4B, THOP1, ERMN, TEX2, SULT1A2, CNPY3, TEX264, DHRS3, SCARB1, SLC35E4, ISOC2, MOCS1, SLC13A3, LARGE2, ALG12, SLC22A8, MYG1, NLRX1, AC005682.6, PLEKHG6, RENBP, ASPG,
HAND2, MON1A, C17orf107, DUSP4, PSMB5, EPHX1, COMMD10, XXBAC-BPG181B23.6, BACE2, SNTA1, DOLK, RP13-512J5.1, GSTT2B, MAN2A1, PEX11G, MAX, PRKCQ, SLC16A8, AC144568.4, C8orf88, PLD5, EEF1DP1, NPC2, B9D1, TRAPPC2L,
FBXW9, FADS2, PYGM, MYRF, B3GALT6, EEIG1, COX16, ABR, PBX3, RFTN1, NANOS1, ERMAP, SPNS1, CPZ, CLCN2, MRPS2, LRRN2, UBAC2, SAP30BP, TMEM64, ZDHHC1, RPS28P7, GPR78, ATP5PBP5, AC007325.2,
FAM234A, LINC03040, POMZP3, CERS2, ATP6V0E1, DIPK1A, HACD1, NCOA4, FAM178B, AKT2, CTDSP1, AP2M1, FUOM, TMEM115, YIPF3, COPE, OST4, ENTPD8, RPS28, ZFPL1, GDF1, HLA-K, PGAM2, CPVL, GPAA1,
CRB3, NPAS1, SCAMP2, PRAP1, DESI2, RAMP1, RP11-3K24.1, RTP4, ITPKB, RP11-359M6.2, CDO1, ZDHHC4, PHETA2, CHPT1, RPRM, HLA-U, TSC22D4, ZMYND15, KRTCAP3, HLA-H, ADAM15, SURF1, STX8P1, PLCD1, TMEM135

Transcription factor: GTF3A (general transcription factor IIIA)
